Organism: Homo sapiens
Source: Gene Ontology annotations
Aspect: molecular function
Evidence codes: IBA biological aspect of ancestor; IEA electronic annotation; ISS sequence or structural similarity; NAS non-traceable author statement

Genes annotated directly (5):
- IZUMO1 (izumo sperm-oocyte fusion 1): enables, ISS; IBA
- CD47 (CD47 molecule): enables, ISS (occurs in macrophage; occurs in thymocyte)
- SIRPA (signal regulatory protein alpha): enables, ISS (occurs in macrophage; occurs in thymocyte)
- CD200 (CD200 molecule): enables, ISS (occurs in thymocyte; occurs in cell surface)
- GLDN (gliomedin): enables, IEA

Complexes and other annotated entities (1):
- IZUMO1 (izumo sperm-oocyte fusion 1): enables, ISS; IBA

Further genes annotated to more specific terms (6):
- PKP2 (plakophilin 2)
- JUP (junction plakoglobin)
- DSC2 (desmocollin 2)
- DSP (desmoplakin)
- CXADR (CXADR cell adhesion molecule)
- DSG2 (desmoglein 2)

GO term: protein binding involved in heterotypic cell-cell adhesion
Binding to a protein or protein complex contributing to the adhesion of two different types of cells.
Identifier: GO:0086080
Parent terms: is a cell-cell adhesion mediator activity
Child terms with annotated genes: cell adhesive protein binding involved in AV node cell-bundle of His cell communication (1); cell adhesive protein binding involved in bundle of His cell-Purkinje myocyte communication (5)
